# increased nucleoside diphosphate kinase activity

Organism: Schizosaccharomyces pombe
Source: PomBase single-locus phenotype annotations

A molecular function phenotype in which the observed rate of nucleoside diphosphate kinase activity is increased.

Genes whose perturbation gives this phenotype (1):
- ndk1 (nucleoside diphosphate kinase Ndk1): ndk1+ (wild_type, Overexpression, Enzyme assay data) PMID:7499258

Identifier: FYPO:0001999
Parent terms: is a increased catalytic activity; is a abnormal nucleoside diphosphate kinase activity
